# positive regulation of glucose catabolic process to lactate via pyruvate

Organism: Macaca mulatta
Source: Gene Ontology annotations
Aspect: biological process
Evidence codes: IEA electronic annotation

Any process that activates or increases the frequency, rate or extent of glucose catabolic process to lactate via pyruvate.

Genes annotated directly (1):
- ACTN3 (actinin alpha 3): involved in, IEA

Identifier: GO:1904025
Synonyms: positive regulation of glucose fermentation to lactate via pyruvate; positive regulation of homofermentation; positive regulation of homofermentative lactate fermentation; positive regulation of homofermentative pathway; positive regulation of homolactate fermentation; positive regulation of homolactic fermentation
Parent terms: is a positive regulation of catabolic process; is a positive regulation of small molecule metabolic process; is a regulation of glucose catabolic process to lactate via pyruvate
Regulates: positively regulates pyruvate fermentation to lactate
